microRNA set: GCAGGGG
Species: Homo sapiens
Database: miEAA, miRBase Seed family mature

microRNAs (2):
hsa-miR-1909-3p, hsa-miR-6722-3p
